# MSpppap

Organism: Caenorhabditis elegans
Source: Alliance of Genome Resources curated wild-type expression

embryonic cell

Genes expressed here (3):
- elt-6 (Transcription factor elt-6): (Nematoda Life Stage, in situ reporter) PMID:11532911
- egl-18 (Putative transcription factor egl-18): (Nematoda Life Stage, in situ reporter) PMID:11532911
- hlh-2 (Helix-loop-helix protein hlh-2): (Nematoda Life Stage, immunohistochemistry) PMID:9187144

Identifier: WBbt:0006174
Parent terms: is a embryonic cell
